Organism: Homo sapiens
Source: miEAA, miRPathDB GO Molecular function mature

microRNAs (1):
hsa-miR-29b-3p

microRNA set: structural molecule activity conferring elasticity
